Organism: Homo sapiens
Source: DSigDB
Evidence: text mining of abstracts

Genes named with it (52):
- ABCA1 (ATP binding cassette subfamily A member 1): PMID 20083164, 22408427, 21394293, 20888327, 24534200, 23137546
- ACHE (acetylcholinesterase (Yt blood group)): PMID 22928830, 20132903, 20404346, 20876271, 21978549, 24440172
- ALDH7A1 (aldehyde dehydrogenase 7 family member A1): PMID 22902656, 22951181, 20967473, 24231362, 20404172
- ATP8A2 (ATPase phospholipid transporting 8A2): PMID 23973304, 22386494, 24236167, 21193002, 22733428
- AURKB (aurora kinase B): PMID 23774137, 21558004, 20594879, 23624023, 22123824, 24480726
- BDNF-AS (BDNF antisense RNA): PMID 20625416, 21492450, 24244815, 22650041, 21861094, 23781174
- BORA (BORA aurora kinase A activator): PMID 21556284, 20035782, 24009584, 21600239, 23384714, 22983144
- CA3 (carbonic anhydrase 3): PMID 22343020, 20179883, 22103334, 20382186, 22982625, 21925279
- CASP3 (caspase 3): PMID 24900967, 22923445, 23338045, 23643674, 22885173, 22521713
- CNR1 (cannabinoid receptor 1): PMID 21918382, 23820739, 24808841, 24776489, 21181124, 21447356
- DDR2 (discoidin domain receptor tyrosine kinase 2): PMID 21818371, 22951181, 21285873, 23558991, 22246007, 24726844
- DECR1 (2,4-dienoyl-CoA reductase 1): PMID 20211250, 20406136, 22387155, 19795371, 22864357, 22086508
- EPHB2 (EPH receptor B2): PMID 20627457, 22797316, 23590874, 20083164, 20594879, 24098484
- GAD2 (glutamate decarboxylase 2): PMID 22824095, 21965469, 21465242, 24389121, 23238039, 22872161
- GFAP (glial fibrillary acidic protein): PMID 20739703, 21214247, 20303347, 21941777, 23110394, 20395829
- GPX1 (glutathione peroxidase 1): PMID 22542655, 21424830, 23611578, 23470902, 20552271, 21855572
- GRIA1 (glutamate ionotropic receptor AMPA type subunit 1): PMID 20851119, 24719106, 24298147, 24662915, 24492841
- GRIN2A (glutamate ionotropic receptor NMDA type subunit 2A): PMID 22055014, 19837828, 22754048, 21859173, 21964542, 24143028
- GRIN2B (glutamate ionotropic receptor NMDA type subunit 2B): PMID 22055014, 22754048, 21859173, 20861367, 21964542, 20018230
- GRIN2C (glutamate ionotropic receptor NMDA type subunit 2C): PMID 22055014, 24236947, 22361156, 22426399, 21549356, 21152063
- GRIN3A (glutamate ionotropic receptor NMDA type subunit 3A): PMID 22564863, 22437343, 21348870, 20813147, 21152063, 24593912
- GRM2 (glutamate metabotropic receptor 2): PMID 20371226, 23603933, 24067361, 21326193, 19995566, 22828637
- GRM3 (glutamate metabotropic receptor 3): PMID 24631392, 24631392, 24631392, 24549941, 22850437
- GRM5 (glutamate metabotropic receptor 5): PMID 21093598, 21093598, 22983144, 21683659, 20371226, 20122952
- HTR2A (5-hydroxytryptamine receptor 2A): PMID 22519402, 24577320, 23954911, 23376699, 24563531
- HTR4 (5-hydroxytryptamine receptor 4): PMID 24055501, 21277905, 22213269, 23474845, 24648132, 22519402
- IL6 (interleukin 6): PMID 21624390, 21075106, 22982248, 23730923, 23730923
- LDHA (lactate dehydrogenase A): PMID 21296699, 20349729, 20445950, 22885173, 23583326, 20651809
- MAPK3 (mitogen-activated protein kinase 3): PMID 21315561, 22306487, 22590645, 21681580, 20064280, 22408427
- MMP2 (matrix metallopeptidase 2): PMID 20661683, 24595240, 19766294, 19766294, 24374786
- MMP9 (matrix metallopeptidase 9): PMID 20661683, 20406136, 23632630, 23632630, 21760969, 21900575
- NDOR1 (NADPH dependent diflavin oxidoreductase 1): PMID 19837828, 22531378, 24719094, 23396086, 21964542, 21052826
- NONO (non-POU domain containing octamer binding): PMID 22005685, 25017752, 24904253, 24904253, 22053705, 22053705
- PDE10A (phosphodiesterase 10A): PMID 22222034, 22902656, 20450197, 20450197, 24231362, 24231362
- PLAT (plasminogen activator, tissue type): PMID 21784143, 23558991, 23558991, 24670989, 24670989, 20864675
- POMC (proopiomelanocortin): PMID 22103334, 21314206, 20232058, 24186076, 23399883
- PRCP (prolylcarboxypeptidase): PMID 23384714, 21521646, 22116313, 23376021, 24907590, 20676612
- PRDX2 (peroxiredoxin 2): PMID 21439331, 21843375, 21782871, 24030726, 23029339, 24227722
- PVALB (parvalbumin): PMID 23146738, 21979451, 21465242, 22342346, 23738215, 23891727
- REG3A (regenerating family member 3 alpha): PMID 20600248, 21113004, 21113004, 19596359, 20223300, 22104138
- RHO (rhodopsin): PMID 21364622, 22110060, 20702722, 24826068, 20445950, 22437343
- ROS1 (ROS proto-oncogene 1, receptor tyrosine kinase): PMID 24291493, 22043703, 24534200, 22828802, 22722016
- RYR1 (ryanodine receptor 1): PMID 21584866, 21584866, 20597971, 23730923, 23730923, 21263206
- SLC1A2 (solute carrier family 1 member 2): PMID 24937439, 23054634, 20167432, 21941777, 22335803, 24629168
- SLC25A20 (solute carrier family 25 member 20): PMID 20470881, 21788311, 22495582, 23146738, 23396086, 23270879
- SLC6A3 (solute carrier family 6 member 3): PMID 23283319, 25102728, 21492389, 22552781, 20627472, 22797703
- SLC7A1 (solute carrier family 7 member 1): PMID 21871530, 22281313, 23611578, 22331799, 21762704
- SPARC (secreted protein acidic and cysteine rich): PMID 19937813, 21985864, 23415789, 19958763, 21490676, 22952988
- TACR2 (tachykinin receptor 2): PMID 24927927, 21286834, 22795399, 21821972, 22561101, 21767587
- TNF (tumor necrosis factor): PMID 23774137, 21159431, 21159431, 21501664, 21266054, 22982248
- TUBB4A (tubulin beta 4A class IVa): PMID 22447835, 22249110, 23950587, 20673050, 24482397, 24036210
- UGCG (UDP-glucose ceramide glucosyltransferase): PMID 20647165, 21348870, 21348870, 19759529, 22934986

Compound: (+)-MK-801 hydrogen maleate
